# FOXH1 (forkhead box H1)

Organism: Homo sapiens
Source: ChEA3 tissue library, innate immunity
Content: genes co-expressed with the factor in samples of this tissue

Co-expressed genes (300):
PHKG1, CAPN12, TMEM200B, RP11-710M11.1, RPL3P4, NPFF, BCL7C, RNASEK-C17orf49, RP4-583P15.15, RP11-435I10.4, MRPL23, RP11-315D16.2, CNTD1, SAMD11, NKX6-2, BGLAP, NDUFS6, TREH, CLVS1, TFPT, TMEM79, NENF, RP13-512J5.1, LENG9, CCDC152,
INAFM1, MZT2B, PMFBP1, TMSB10, MMACHC, FAAP20, CTD-2192J16.22, MRNIP, AP003419.11, COPS9, MRPL54, GADD45GIP1, CTC-260F20.3, HRAS, NDUFB11, EDF1, NICOL1, DEGS2, WASH3P, IFI27L2, AURKAIP1, ATP5F1D, C1orf50, TPGS1, STARD10,
BMP8A, XAB2, TEN1-CDK3, NDUFA13, CCDC85B, ELOB, ANKDD1A, SLC5A10, RP9P, NOSIP, SURF2, AAMDC, GFER, MCRIP1, SLC5A2, RPLP2, SNX22, SWI5, TMEM160, CST6, NDUFA11, SYCE1L, ATOX1, ZFPM1, ROMO1,
JOSD2, POLR2L, ATP5F1E, RAD9A, LAMTOR2, RFXANK, UBXN11, ARMCX7P, LAMTOR4, PET100, ETFB, BRMS1, FKBP2, PHPT1, GTF2IRD1P1, TSSC4, MAP2K2, ZNF593, ZGLP1, FBXL15, TREX2, S100A4, CYBA, ATP6V1C2, TNNC2,
COMTD1, MRPL28, DNLZ, CLEC3B, MCRIP2, FAM50A, ZNF579, ARFGAP1, SCX, EVA1B, NSMCE1, MRPL41, ATP5ME, PPT2-EGFL8, YIPF2, BUD31, BLOC1S1, TRAPPC2L, GS1-393G12.13, EEF1D, NSUN5P2, EXOSC4, CFD, NUDT14, TRAPPC6A,
TMEM265, ASPSCR1, TMEM219, C1QTNF12, ELMO3, A1BG, LAGE3, EMILIN3, MSRB2, EIF4EBP3, SCAND1, MRPL20, RP9, CTC-479C5.12, LTC4S, MRPL27, YBEY, DAPK3, SDHAF2, STX8, REX1BD, GAMT, RPS9, COX6B1, MICOS13,
COX4I1, LYSMD4, RPL7P18, ZNF358, DPP7, COA8, NOXA1, AC006011.4, SETD6, DPM3, IFITM10, RPL36, KCNK7, ARL6IP4, UBA52, SLX9, CEMP1, STUB1, CCDC61, MVD, AKAP8L, EMG1, CHMP2A, IGFLR1, PQBP1,
RPS19, S100A6, CHCHD10, CDC34, UQCC3, EMC9, NME3, NDUFA3, NANOS3, SEM1, EGLN2, MZT2A, AL513523.1, AL513523.2, C1QTNF4, THAP3, CCDC12, RPL13, AP2S1, ZSCAN5DP, DLEC1, SAT2, ZNF205, TMUB1, CLTB,
MRPL52, NDUFB7, COMMD4, CTU1, MBD3, SERF2, BAD, MRPS17, MGMT, NDUFB10, FAM161B, H2AJ, FASTK, FUOM, ECI1, TCAP, SPATA2L, SF3B5, ATRIP, RP11-178C3.1, MRPL14, RP11-134F2.8, TEN1, TOP3BP1, STYXL1,
CST3, HCST, NFKBIL1, WASH6P, FXYD1, TRMU, LENG1, DNASE1L2, NUDT1, WDR13, RPL36AL, SNF8, ADCK5, ZNF784, PPAN, CINP, RP11-74M13.4, C7orf25, GABARAP, DHRS4L2, TUSC2, GMFG, LRRC23, WASHC1, CISD3,
PRADC1, GPATCH3, B3GNT9, SIRT6, RPS28, PTDSS2, SNORC, RRP7A, SULT1A3, CCM2, PSMG3, RPL17-C18orf32, FIS1, VPS4A, COMMD6, SARNP, ZNF580, RASA4B, COX6C, ZNHIT2, FBXW4, UQCR11, ZNF524, RPL21, MICOS10,
COX7A1, SURF1, EIF3K, CHMP4A, LMF1, TSR3, PSMB3, SELENOO, SERPINB6, SCNN1D, TRPC2, LMAN2, TEDC1, MED16, VAMP8, USE1, TECRP1, CFAP410, RP11-87C12.2, CCDC124, TRNAU1AP, ATP5MJ, CORT, TGFBR3L, PGLS
